Organism: Mus musculus (genes given as human orthologs)
Source: Harmonizome dataset MPO Gene-Phenotype Associations
Set type: phenotype
Association: gene-phenotype associations from phenotyping studies of knockout mice
Measurement: association by various assays depending on phenotype

Genes (13):
FANCC, SGPL1, KISS1R, LHB, CYP19A1, LBR, ESR1, GNRHR, LMX1A, VDR, PAX8, CENPB, CGA

Set: uterus hypoplasia
Link: http://www.informatics.jax.org/searches/Phat.cgi?id=MP:0001121
